Pathway: DAG1 core M1 glycosylations
Species: Rattus norvegicus
Database: Reactome, Enrichment Map gene sets
Identifier: 10186441
Note: members projected from human orthologs

Genes (4):
- Pomgnt1 (protein O-linked mannose N-acetylglucosaminyltransferase 1 (beta 1,2-))
- Pomt2 (protein-O-mannosyltransferase 2)
- Pomt1 (protein-O-mannosyltransferase 1)
- Dag1 (dystroglycan 1)
